Organism: Homo sapiens
Source: Enrichr library DisGeNET
Set type: genes associated with a disease
Resource: https://www.disgenet.org

Genes (228):
PPP1R2C, MMP7, FGF4, ETV4, MIR142, PIWIL1, APEX1, LGR6, DAPK1, CSH2, TCFL5, IGF2, DPPA4, HERC5, NEK2, KLF4, DMRT1, AICDA, MSH2, SOX5, FGFR3, ZFP42, NRAS, GGT1, MAGEA3,
SMAD4, RAD17, KITLG, SERPINE1, BRAF, TNF, SERPINB2, KDM3A, GDNF, DNMT1, PDPN, SMAD7, PRAP1, NRM, HMBS, PATZ1, H19, DAD1P1, PTEN, ACVR2B, TPD52, SOX17, CISH, RB1, CDK6,
HPGDS, PLG, IGHV1-12, SART3, POTEF, RAD9B, EEF1A1, GGTLC4P, LHCGR, KEAP1, CCDC6, BAX, ZNF91, HMGA1, SNRPN, ALPG, NOTCH1, TCF3, TFAP2C, AURKA, XIST, CBX3, SOX2, RHO, MEG3,
RASSF1, SIRT3, SSX2, TEAD1, LGALS3BP, TP53, MAGEC2, GH1, KRT20, PIWIL4, ERVW-1, TFPI2, SNED1, PIWIL2, CTAG1B, GOLT1B, MCFD2, KIT, MDM2, CT45A1, BCL2, LPL, KIF3B, CYP17A1, SLC2A5,
CGB3, NR6A1, MIR222, SLC5A5, STK10, HRAS, PGR, PLAU, L1TD1, ESR1, GDF3, EGFR, FOXO1, MIR221, EGR1, XIAP, DICER1, CBX5, GTF2H2, YBX2, ESR2, MGMT, GPER1, DDX4, KDM1A,
INTS13, DIABLO, KRT18, CRIPTO3, TNFRSF8, SLC43A1, POU5F1, TCL1A, NOTCH2, SPANXA1, CLGN, CUX1, FAM50B, BMP2, STK11, HDAC9, ELF3, EOMES, CDK2, RET, FHIT, MAGEA1, MIR21, CSH1, MIR373,
RNF20, DNMT3B, EIF3C, GARIN1A, FAS, HMGA2, DNAAF1, IRX1, DDX3Y, MOS, TSPY1, SAGE1, CLEC11A, GH2, SPRY2, LDHAP1, TP63, NOTCH4, HPX, ACTB, IFNGR2, ETNK1, FXYD5, PTPN13, BSG,
NANOG, GJA1, SPANXA2, CTAG1A, NODAL, CRIPTO, SST, SLC22A3, AFP, KRAS, TCL1B, SRY, IL10, MLH1, HTC2, GGT2P, DRD1, GGTLC3, PRM3, GAPDH, POLB, AR, PROM1, ZNF354A, QPCT,
AKT3, IFI44, CD44, WDR77, PSMC6, ACE, GUCA1A, NXF2, FKBP4, PRAME, ACVR1B, COX7A1, UBC, RPS27A, GHS, GGTLC5P, TSC1, PRDM1, SPANXC, ACVR1, FASLG, ENTPD6, NLRP7, NTRK1, MIR371A,
CLU, DDX1, POU2AF1

Set: Seminoma
